Organism: Homo sapiens
Source: Gene Ontology annotations
Aspect: molecular function
Evidence codes: IBA biological aspect of ancestor; IEA electronic annotation; IMP mutant phenotype; ISS sequence or structural similarity; TAS traceable author statement

Genes annotated directly (5):
- CPD: enables, TAS PMID:9064476
- CPVL: enables, IEA; IBA
- CTSA (cathepsin A): enables, IMP (part of negative regulation of chaperone-mediated autophagy; has input LAMP2; occurs in lysosomal membrane) PMID:12505983; IMP PMID:1907282; IEA; IBA
- PRCP (prolylcarboxypeptidase): enables, TAS PMID:28321; IEA
- SCPEP1: enables, IEA; ISS; IBA

GO term: serine-type carboxypeptidase activity
Catalysis of the hydrolysis of a single C-terminal amino acid residue from the C-terminus of a polypeptide chain by a catalytic mechanism that involves a catalytic triad consisting of a serine nucleophile that is activated by a proton relay involving an acidic residue (e.g. aspartate or glutamate) and a basic residue (usually histidine).
Identifier: GO:0004185
Synonyms: serine carboxypeptidase activity
Parent terms: is a carboxypeptidase activity; is a serine-type exopeptidase activity
